GO term: cortical actin cytoskeleton organization
Species: Aspergillus nidulans FGSC A4
Database: Gene Ontology annotations
Description: A process that is carried out at the cellular level which results in the assembly, arrangement of constituent parts, or disassembly of actin-based cytoskeletal structures in the cell cortex, i.e. just beneath the plasma membrane.
Identifier: GO:0030866
Synonyms: actin cortex stabilization; cortical actin cytoskeleton organisation; cortical actin cytoskeleton stabilization
Parent terms: is a actin cytoskeleton organization; is a cortical cytoskeleton organization
Child terms with annotated genes: actin cortical patch assembly (5); actin cortical patch organization (13); actomyosin contractile ring organization (15)
Aspect: biological process
Evidence codes: IBA biological aspect of ancestor; IEA electronic annotation

Genes annotated directly (2):
- ANIA_05778 (WD40 repeat domain-containing protein): involved in, IBA; IEA
- ANIA_04615 (protein surG): involved in, IBA

Further genes annotated to more specific terms (25):
- ANIA_08831 (amphiphysin-like protein RVS161)
- ANIA_08065 (actin-related protein 2/3 complex subunit 3)
- ANIA_03732 (DUF2013 domain-containing protein)
- sepA
- ANIA_00140 (actin-related protein 3)
- sepH
- ANIA_10515 (putative serine/threonine protein kinase)
- ANIA_06732 (putative cytokinesis EF-hand protein Cdc4)
- ANIA_11104 (WASP family protein)
- ANIA_03696 (epsin)
- ANIA_00113 (protein bud3)
- ANIA_04963 (formin-binding protein HOF1)
- ANIA_02756 (protein slaB)
- ANIA_08698 (actin-related protein 2/3 complex subunit 4 family protein)
- ANIA_00673 (actin-related protein 2)
- ANIA_09463 (putative Ras GTPase activating protein)
- ANIA_07707 (alpha-actinin, sarcomeric (f-actin cross linking protein))
- acnA
- chsA (chitin synthase class I)
- ANIA_05686 (tropomyosin tpmA)
- ANIA_00306 (actin-related protein 2/3 complex subunit 2)
- rhoC
- ANIA_01462 (cytoskeletal protein-binding protein SLA1)
- ANIA_04706 (type II myosin)
- pfy1 (profilin)
